microRNA set: regulation of cardiac neural crest cell migration involved in outflow tract morphogenesis (GO:1905310)
Species: Homo sapiens
Database: miEAA, GO Annotations indirect mature

microRNAs (17):
hsa-miR-658, hsa-miR-3180-3p, hsa-miR-4781-5p, hsa-miR-486-3p, hsa-let-7b-5p, hsa-miR-6721-5p, hsa-miR-6722-3p, hsa-miR-3196, hsa-miR-342-5p, hsa-miR-3180, hsa-miR-1909-3p, hsa-miR-6816-5p, hsa-miR-1228-5p, hsa-miR-6823-5p, hsa-miR-1207-5p, hsa-miR-25-5p, hsa-miR-4763-3p
